Organism: Rattus norvegicus
Source: miEAA, GO Annotations indirect mature

microRNAs (1):
rno-miR-203a-3p

microRNA set: negative regulation of glucose transmembrane transport (GO:0010829)
